# intracellular protein transport

Organism: Canis lupus familiaris
Source: Gene Ontology annotations
Aspect: biological process
Evidence codes: IBA biological aspect of ancestor; IEA electronic annotation

The directed movement of proteins in a cell, including the movement of proteins between specific compartments or structures within a cell, such as organelles of a eukaryotic cell.

Genes annotated directly: involved in, IEA (158):
AP1G2, MPDZ, PHLPP2, SGIP1, CLTB, VPS26A, VTI1B, SNX10, CLTC, RAMP2, GGA2, TOMM20, STON1, RAB3A, SNX2, AP1S1, SEC24B, SYTL4, CTTN, STX7, CHM, SEC61G, ARFIP1, CSE1L, IFT27,
SEC23A, USO1, RAB3C, VTI1A, STX18, AP4M1, BCAP29, EHD1, COG7, LOC119866770, SORCS2, SNX9, TNPO1, WDR11, RAB3D, SNX17, VIPAS39, AP4S1, SEC61B, AP2M1, AP3B2, SNX33, AP4E1, SYTL5, IPO9,
SEC24A, ARFIP2, SNX5, RPH3AL, XPO7, IPO5, VPS39, ARCN1, RIMS1, COPZ2, STX6, NUP214, GGA1, XPO1, AP3D1, LOC100855486, SNX31, AP2B1, RAB3B, AP1M1, LOC119881676, TOMM20L, LOC119868747, RAMP3, SCG5,
FCHO1, SRPRB, RANBP17, AP4B1, IPO13, XPO5, CD74, BCAP31, SEC23B, CLTCL1, SNAPIN, SRPRA, COPB1, WLS, XPOT, BLOC1S2, SNX13, NSF, COG3, SAR1B, RIMS2, NGFR, KPNB1, RPH3A, AP2A1,
IPO8, COPG1, C17orf75, SNX6, AP2A2, MLPH, VPS18, SNX27, RAMP1, VPS16, HDAC6, GGA3, EXOC6B, TPR, XPO6, SAR1A, IPO11, AP3S2, SLU7, COPB2, SYTL2, SYTL1, SYTL3, AP1B1, AP1M2,
EXPH5, AP1S2, EXOC6, CHML, SNX11, AP3M2, SEC24D, AP3S1, AP5M1, AP3B1, A0A8I3S5W1, SEC24C, TNPO2, TOMM22, STX3, MYRIP, AP3M1, STON2, COPZ1, SELENOS, CLTA, VPS41, VPS35, TGFBRAP1, APPBP2,
AP2S1, FCHO2, COPG2, COPA, IPO7, ACD, SNX1, VPS11

Genes annotated directly: involved in, IBA; IEA (9):
SNX8, ASPSCR1, UNC93B1, STX8, PICK1, FAM91A1, ARFRP1, TBC1D13, TMED10

Genes annotated directly: involved in, IBA (44):
- A0A8I3MID6
- A0A8I3N6G5
- A0A8I3NK50
- A0A8I3NKE3
- A0A8I3P7K0
- ARF1 (ARF GTPase 1)
- ARF5 (ADP ribosylation factor 5)
- ARL1 (ADP ribosylation factor like GTPase 1)
- ARL14 (ARF like GTPase 14)
- ARL17A (ADP ribosylation factor like GTPase 17A)
- ARL4A (ADP ribosylation factor like GTPase 4A)
- ARL4C (ADP ribosylation factor like GTPase 4C)
- ARL4D (ADP ribosylation factor like GTPase 4D)
- ARL5A (ADP ribosylation factor like GTPase 5A)
- DNAJC27 (DnaJ heat shock protein family (Hsp40) member C27)
- IFT22 (intraflagellar transport 22)
- LOC119866666 (ras-related protein Rab-28-like)
- LOC474642 (transmembrane emp24 domain-containing protein 9-like)
- RAB18 (RAB18, member RAS oncogene family)
- RAB19 (RAB19, member RAS oncogene family)
- RAB1A (RAB1A, member RAS oncogene family)
- RAB20 (RAB20, member RAS oncogene family)
- RAB22A (RAB22A, member RAS oncogene family)
- RAB23 (RAB23, member RAS oncogene family)
- RAB24 (RAB24, member RAS oncogene family)
- RAB28 (RAB28, member RAS oncogene family)
- RAB29 (RAB29, member RAS oncogene family)
- RAB38 (RAB38, member RAS oncogene family)
- RAB5A (RAB5A, member RAS oncogene family)
- RAB5C (RAB5C, member RAS oncogene family)
- RABL2B (RAB, member of RAS oncogene family like 2B)
- SCFD1 (sec1 family domain containing 1)
- SCFD2 (sec1 family domain containing 2)
- STXBP2 (syntaxin binding protein 2)
- STXBP3 (syntaxin binding protein 3)
- TMED11 (transmembrane p24 trafficking protein 11)
- TMED3 (transmembrane p24 trafficking protein 3)
- TMED6 (transmembrane p24 trafficking protein 6)
- TMED7 (transmembrane p24 trafficking protein 7)
- TMED9 (transmembrane p24 trafficking protein 9)
- TRIM23 (tripartite motif containing 23)
- VPS33A (VPS33A core subunit of CORVET and HOPS complexes)
- VPS33B (VPS33B late endosome and lysosome associated)
- VPS45 (vacuolar protein sorting 45 homolog)

Genes annotated directly: involved in, IEA; IBA (18):
A0A8I3PEM5 NAPA NAPB NAPG RIC1 STX10 STX11 STX12 STX16 STX17 STX19 STX1A STX1B STX2 STX4 STX5 VPS26B VPS26C

Further genes annotated to more specific terms (181):
A0A8I3MH63, A0A8I3MM34, A0A8I3MZE1, A0A8I3N0Z8, A0A8I3N3J2, A0A8I3N554, A0A8I3NXY6, A0A8I3NZ58, A0A8I3P345, A0A8I3PQB1, A0A8I3QGS6, A0A8I3RQW3, A0A8I3SCM9, AKIRIN2, APPL1, APPL2, ARHGAP44, ATF2, ATP6AP1, BCL3, C2CD5, CACNG2, CACNG3, CACNG4, CACNG5,
CACNG7, CACNG8, CALR, CAMSAP3, CCHCR1, CLIP3, CLU, DESI1, DNAJC15, DNAJC19, DNLZ, E2F3, EIF4ENIF1, ERBIN, FAM53A, FAM53B, FAM53C, GID4, GNPTAB, GPN3, GRIP1, GRIP2, GRIPAP1, GRPEL1, HEATR3,
HGS, HIKESHI, HSP90AA1, HSPA5, HSPB1, IPO4, KPNA1, KPNA3, KPNA4, KPNA5, KPNA6, KPNA7, LAMP2, LOC102151683, LOC102152446, LOC102155595, LOC119866208, LOC119867725, LOC609753, LONP2, LRRC1, LRRC7, M6PR, MON1A, MON1B,
MON2, NBR1, NEDD4, NOTCH1, NUP107, NUP133, NUP153, NUP155, NUP160, NUP188, NUP35, NUP42, NUP50, NUP54, NUP62, NUP62CL, NUP85, NUP88, NUP93, NUP98, NUTF2, PEX1, PEX10, PEX12, PEX13,
PEX14, PEX19, PEX2, PEX3, PEX5, PEX5L, PEX6, PEX7, PIK3R4, POM121C, PRICKLE1, PTPN23, PTTG1IP, PXK, RAB11A, RAB7A, RAN, RANBP2, RANBP3, RANBP3L, RANGRF, RILPL2, ROMO1, RPAIN, SCARB2,
SCRIB, SEC13, SEC61A1, SEC61A2, SEC62, SEC63, SIRT6, SMURF1, SNAP23, SNF8, SNUPN, SNX16, SORL1, SPAG17, SPRN, SRP14, SRP54, STAM, STAT3, STK3, STRADA, STRADB, TAX1BP3, TERT, TGFB1,
TIMM17A, TIMM21, TIMM23, TIMM44, TIMM50, TNPO3, TOMM34, TOMM40, TOMM40L, TOMM7, TOMM70, TRAF3IP2, TRAM1, TRAM1L1, TRAM2, TRARG1, VPS13A, VPS13C, VPS25, VPS28, VPS36, VPS37A, VPS37B, VPS37C, VPS37D,
VPS4A, VPS53, VPS54, VPS8, XPO4, ZFYVE16

Identifier: GO:0006886
Parent terms: is a protein transport; is a intracellular transport; part of intracellular protein localization
Child terms with annotated genes: protein import into nucleus (74); protein export from nucleus (21); protein targeting to vacuole (32); protein transport within lipid bilayer (1); protein transport to vacuole involved in ubiquitin-dependent protein catabolic process via the multivesicular body sorting pathway (6); protein import into peroxisome membrane (2); intracellular protein transmembrane transport (55); misfolded protein transport (1); polyubiquitinated protein transport (1); protein transport along microtubule (4); neurotransmitter receptor transport, postsynaptic endosome to lysosome (7); endosome to plasma membrane protein transport (16); alpha helical protein insertion into mitochondrial outer membrane (1)
